Cell type: Basal progenitor cell, Esophagus
Species: Mus musculus
Database: CellMarker 2.0
Papers: A biomechanical switch regulates the transition towards homeostasis in oesophageal epithelium. Nature cell biology 2021 (PMID 33972733)
Tissue: Esophagus
Condition: normal

Marker genes (3):
- Krt14 (keratin 14): experiment (PMID 33972733)
- Itgb1 (integrin beta 1 (fibronectin receptor beta)): experiment (PMID 33972733)
- Itga6 (integrin alpha 6): experiment (PMID 33972733)
